Organism: Homo sapiens
Source: Harmonizome dataset HMDB Metabolites of Enzymes
Set type: metabolite
Association: protein-metabolite associations by manual literature curation
Measurement: association by literature curation

Genes (34):
APOA1, APOA4, APOA5, APOB, APOC3, APOE, CD36, CEL, CES1, CETP, CPT1A, CPT1B, CPT2, DGAT1, DGAT2, LIPA, LIPC, LIPE, LIPF, LIPG, LPL, MGLL, MOGAT1, MOGAT2, MOGAT3,
MTTP, P4HB, PLB1, PNLIP, PNLIPRP1, PNLIPRP2, PNPLA3, PNPLA4, SLC27A1

Set: TG(20:3n6/20:0/20:4(8Z,11Z,14Z,17Z))
Link: http://www.hmdb.ca/metabolites/HMDB53708
